Loose anagen hair syndrome
Homo sapiens, Enrichr library Rare Diseases AutoRIF ARCHS4 Predictions

Set type: genes associated with a disease
Resource: https://amp.pharm.mssm.edu/geneshot/

Genes (200):
ABCA12, ACSL1, ACTR2, ACTR3, AFF4, AGFG1, AHCTF1, AHNAK, AMPD3, ANO6, ARFGEF2, ARHGAP31, ARHGAP35, ARHGEF11, ARHGEF12, ARHGEF2, ATP11B, ATP13A3, ATP2C1, B4GALT5, BACH1, BLTP1, BLTP2, BMP2K, BPIFC,
CALML5, CANX, CAPNS2, CAST, CCR5, CCRL2, CD274, CDC42BPB, CDC50A, CDSN, CERS3, CLTC, CNOT1, CPEB2, CXCL3, CXCL8, DDX17, DDX60L, DENND5A, DIP2B, DMXL1, DMXL2, DSC3, DSE, DSP,
DYNC1H1, EFR3A, EHD1, ELK4, EPB41L3, ERBIN, ETV3, FAM120A, FAM168B, FLG, FLG2, FNIP2, FOSL2, GJB2, GJB6, GNA13, GNS, GPR84, GSK3B, HECTD1, HIPK3, HIVEP2, HK2, HUWE1, ICAM1,
IER3, IFFO2, IGF2R, IL1A, IL1RN, IPO7, IQGAP1, IRAK2, KDM7A, KIF13A, KIF5B, KPLCE, KPNA4, KPRP, KRT1, KRT2, KRT6C, KRT77, KRTDAP, LAMP1, LCE1C, LCE1F, LCE2B, LCE2C, LCE2D,
LCE6A, LGALS7B, LIPN, LORICRIN, LY6G6C, LYPD3, MACF1, MAFG, MAPKAPK2, MBD2, MED13, MED13L, MMP19, MTPN, MYO1E, N4BP1, NFAT5, NFKB1, NFKB2, NIPAL4, NOTCH2, NUFIP2, NUP98, OGFRL1, OSBPL8,
OXSR1, PAFAH1B1, PANK3, PCNX1, PDCD6IP, PERP, PFKFB3, PI4K2B, PICALM, PKP1, PLAUR, POF1B, PPARD, PPP3R1, PPTC7, PTBP3, PTGS2, PTPN1, PURB, RAD23B, RALGAPB, RANBP2, RAPGEF2, RCOR1, RIC1,
RNF169, RNF19B, SERPINB12, SERPINB13, SERPINB2, SIRPA, SLK, SMG1, SNX9, SOCS3, SOD2, SP1, SP3, SPAG9, SRC, STK24, STRN, TAOK1, TASOR2, TCF20, TLR2, TLR4, TM9SF3, TMEM63B, TNIP1,
TP63, TRAF1, TRAPPC10, TRIM25, TRIM29, TRIP10, TRIP12, UBE3C, UBQLN1, UBR4, UHMK1, USP12, USP24, VPS13D, WDFY3, WDR26, WFDC5, WNK1, ZC3H11A, ZC3H12A, ZDHHC20, ZDHHC5, ZFP91, ZNF750, ZNRF2
